Organism: Saccharomyces cerevisiae
Source: YeastEnrichr library GO Biological Process 2018
Set type: genes annotated to a Gene Ontology biological process

Genes (13):
NPR3, CDC28, RIM15, CDH1, OAF1, PIP2, SFL1, NPR2, IML1, GAT1, TYE7, DAL81, GCN4

Gene set: positive regulation of cellular catabolic process (GO:0031331)
